Phenotype: Long second metacarpal
Species: Homo sapiens
Database: Human Phenotype Ontology gene annotations
Identifier: HP:0006040
Synonyms: Long 2nd long bone of hand
Parent terms: is a Aplasia/Hypoplasia of the 2nd metacarpal

Genes with this phenotype in their diseases (1):
- RUNX2 (RUNX family transcription factor 2): cleidocranial dysplasia 1 (OMIM:119600)
